nucleosome assembly (GO:0006334)
Rattus norvegicus, miEAA, GO Annotations indirect mature

microRNAs (2):
- rno-miR-101a-3p
- rno-miR-141-3p
